Transcription factor: Cux2 (cut-like homeobox 2)
Organism: Mus musculus
Source: TFLink, small- and large-scale evidence

Targets (282):
Dlat, Pcdhgc3, Gpn3, Hnrnpa2b1, Epb41l4b, Sec11c, Kpnb1, Nuak2, Ccdc162, Gm17535, Tmc1, Fcsk, Cyp2c67, Gm42878, Tpd52l2, Angel2, Proc, Ss18l1, A1bg, Glyat, Slc30a9, Cux2, Nr0b2, Pitx3, Polg,
Rabgef1, Usp18, Zfp292, Cops4, Map2k6, Man2a1, Or14a257, Epha2, Igf2, Rgn, Rsad1, Spata31e2, Tle4, R3hdm2, Acadm, Hbp1, Creb3l1, Gm14403, Sgms2, Cnot6, 3110070M22Rik, St6gal1, Smarca4, Agt, Dtx1,
Tedc2, Mn1, Gm10715, Sult2a8, Abcc2, Thrsp, Cog1, Rab11a, Slco1a1, Pbdc1, Mxra8, Slc26a2, Pja1, Madd, Rspry1, Mtus1, G6pc1, Cyp2j5, Bach2, Rhoa, Cfap20, Sfi1, Midn, Pik3r1, Btbd10,
Gm11168, Rnf139, Lcmt2, Dbi, Stau1, 4930519P11Rik, Elk4, Mapda, Slc6a12, Tnrc18, Cdk10, Fmo1, Zfp280d, Trim28, Tmsb15a, Ptgfr, Dna2, Dux, Gstm7, Duxf4, Vdac1, N4bp2, Rdh7, Dpyd, Cux1,
Nfia, Slc41a2, Gm2a, Rab40c, Npsr1, Tmem11, Jun, Fryl, Or2b28, Cyp2d26, Sec16a, Mpzl3, Chd3, Nup42, Svil, Slc1a2, Cyp2c54, Cyp2c69, Nck1, Irf2, Knl1, Pemt, Zfp655, Lipc, Pign,
Dusp16, Adcy10, Myo1b, Sqor, Aldh3b3, Hrg, Faf1, 4930447C04Rik, Serpina3m, Slc15a5, Tyw5, Ccdc62, Nostrin, Psma7, Pla2g15, Ugt2b1, Habp2, Stap2, Hspe1, Serpina3k, Spryd4, Arhgap23, Gc, Timd2, Rabggtb,
Antxr2, Atxn7l3b, Gm10719, Meis1, Sp3, Ccser2, Sigmar1, Map9, Gm10722, Apcs, Amacr, Asb4, Msl2, Bri3, Dsc2, Slc6a13, Mtnd5, Cyp2c68, Gfra1, Gjb1, Pm20d1, Oasl1, Uroc1, Mideas, U90926,
Gne, Stard4, Mafg, Ca8, Bnip3, Arsa, Qki, Gm10717, Rxrg, Ehmt1, Plekhg1, Tef, Mocs2, Rfc2, Rida, Vtn, Ube2v1, Ctsc, Havcr1, Ptprd, Lats2, Gask1a, Eif3d, Klkb1, Slc25a47,
Aox3, Itih2, Prxl2a, Zfhx2, Hspd1, Canx, Pygb, Spef1l, Mgst1, Prkag2, Il4ra, Lbp, Nefm, Hnrnph3, Cyp3a13, Eapp, Fam216a, Amy1, Leap2, Tbc1d31, Slc2a2, Gm10720, Baz2b, Relch, Ubl3,
Ugt1a5, Anapc5, Zfpm1, Hnrnpu, Ank1, Synpo, Fhod3, Gm21738, Tgm2, Tstd1, Mbl1, Cyp2e1, Casp8, Kansl3, Cul2, Tor3a, Mtarc1, Etnppl, Psme3ip1, Mat1a, Pbld1, Sdc4, Asph, Ankrd37, Cdkn1b,
Sumo3, Tle1, Cttn, Zmynd8, Tyw1, Ttll11, Hbs1l, Dapk2, Atg7, Cyp2b10, Sh3pxd2a, Hdac5, Ppp4r1, Pbld2, Rpl36, Abcb4, Mtnd1, Mical2, Hsp90ab1, Ddrgk1, Sdf4, Prlr, Lztr1, Sardh, Haus3,
Mapkapk5, Mis18bp1, Chd1l, Slc37a1, Adra1b, Ddc, Tm4sf4
